Organism: Homo sapiens
Source: Enrichr library Rummagene transcription factors
Set type: gene sets mined from supplementary tables of open-access papers
Resource: https://rummagene.com/

Genes (242):
ABCA12, ABCA5, ACER2, ADAM21, ADORA2B, ALPK2, ANGPTL2, ANKUB1, AP1AR, APOL1, APOL2, APOL6, ARID3A, ARL16, ARL2BP, ARL4D, ATE1, ATP8B1, BBOF1, BIRC3, BMAL1, BMERB1, BTG2, CACNB3, CADM1,
CAVIN4, CCDC121, CCDC146, CCDC148, CCDC186, CCDC9, CCDC93, CD101, CDKL2, CEACAM1, CEACAM5, CEACAM6, CEACAM7, CFAP206, CFAP300, CLDN1, CLDN12, CLIP3, CLN8, COQ10A, CPNE7, CPT1A, CRHBP, CTXN1, CXADR,
DAGLB, DBP, DDA1, DDIT3, DKK1, DNAAF11, EEF1AKMT3, EFCAB12, EFCAB6, EIF2AK3, ELOVL7, EMC3, EPB41L4B, ERICH6, EXOC6, FAM227A, FAM228B, FBXW10, FBXW10B, FHDC1, FRRS1, FZD6, GABPB2, GADD45A, GALNT5,
GDF5, GDPD1, GET4, GFUS, GGT1, GGT2P, GGT3P, GGTLC1, GGTLC2, GGTLC3, GIPC1, GLT8D2, GPR173, GPR180, GREB1L, GRIK2, GRK4, GRK5, GULP1, GYPC, H1-6, H2AC12, H2BC18, H2BC5, HBEGF,
HMCES, HOXA1, HOXA4, HSD17B14, HSDL1, ICAM1, IL12A, INTS6L, IQCK, IQUB, JHY, KAT2B, KBTBD8, KCNK6, KCNRG, KCTD7, KDELR3, KIAA0513, KIAA0825, KIF3C, KIRREL1, KITLG, KLHDC3, KRT75, LMLN,
LRGUK, LRIG3, LRRC17, LY96, MAMDC2, MAP3K14, MAP3K8, MARVELD1, MBNL2, MDM2, MED12L, MINDY2, MMP7, MTSS2, NFKB2, NFKBIE, NGF, NTN4, NUDT19, NUPR1, OCLN, OPTN, OR2B6, P3H2, PDP2,
PIERCE1, PLA2G4C, PLCB1, PLCE1, PLD6, PLK2, PLPPR4, PLXDC1, PMAIP1, POFUT2, POLR3D, PPM1K, PPP1R3E, PRKX, PRKY, PRXL2C, PSG1, PSG3, PSG4, PSG6, PSG7, PSG8, PSG9, PSTPIP2, PTPRH,
PUSL1, RAB11A, RAB33B, RABL2A, RABL2B, RAD9B, RAPGEF1, RASA4, RASA4B, RASGRP3, RBMS3, RCN1, RFTN1, RGS19, RIT1, RNF19B, ROPN1L, RRAGD, RSPH4A, SAT2, SAXO2, SECTM1, SEMA3A, SFXN3, SLC16A6,
SLC17A5, SLC22A1, SLC25A20, SLC41A2, SLC4A5, SLC7A11, SLC9A9, SMPDL3A, SOX30, SPATA4, SPG7, SSBP2, ST7, STC2, SULT1C2, SVBP, TDG, TENM2, TEX9, TGFBR3L, THRA, TIPARP, TLL1, TMEM106A, TMEM170A,
TMEM65, TNFRSF9, TP53, TRIM16, TRIM16L, TTC29, TUBB2A, TULP3, TULP4, TUSC3, ULBP1, ULBP2, ULBP3, VAMP1, ZBTB37, ZNF880, ZSWIM4

Gene set: PMC8370976-41467 2021 24932 MOESM7 ESM.xlsx-Annotation-Supplementary Data 5 GO And Metascape Analysis Of The Genes Upregulated In U87 Cells Upon ZNF768 Knockdown ZNF768
Study: PMC8370976
